Organism: Homo sapiens
Source: Enrichr library Virus-Host PPI P-HIPSTer 2020
Set type: human proteins that interact, or are predicted to interact, with a virus or viral protein
Resource: http://phipster.org/

Genes (36):
KIR3DS1, B2M, HGS, STAT3, ARHGEF4, ITGA4, DUT, PSMD4, ERVK-9, MAP3K1, ATXN3, LILRB1, HSPA5, ATM, BRCA1, UIMC1, GRB2, APP, EPS15, ARRB2, VCAM1, HLA-DRA, LILRB2, SUMO2, SRC,
EGFR, EP300, MYH9, TTN, BAG3, FN1, STAT1, NPM1, TRIM28, CD8A, ELAVL1

Gene set: Human betaherpesvirus 7 deoxyuridine triphosphatase (gene: U45)
